RNASEK-C17orf49 (Homo sapiens): relations recorded in curated interaction databases

RNASEK-C17orf49 interacts with HDLBP (BioGRID) [PMID 36244648]; RAF1 (BioGRID) [PMID 36244648]; TRIM25 (BioGRID) [PMID 29117863].